Organism: Homo sapiens
Source: DisGeNET, all sources
Class: Disease or Syndrome

Score below 0.1, mostly text-mined (8):
- NPHS2 (NPHS2 stomatin family member, podocin)
- C3 (complement C3)
- CCN2 (cellular communication network factor 2)
- ESR1 (estrogen receptor 1)
- HMGB1 (high mobility group box 1)
- SSRP1 (structure specific recognition protein 1)
- CXCL16 (C-X-C motif chemokine ligand 16)
- IGAN1 (IgA nephropathy)

Disease: Nephritic syndrome
UMLS: C0268732
